GOBP_POSTSYNAPTIC_MEMBRANE_ORGANIZATION
Mus musculus, MSigDB 2026.2.Mm, GO biological process

postsynaptic membrane organization

Exact source: GO:0001941

Members (60):
Agrn, Apoe, Cdh2, Chrdl1, Chrnb1, Cit, Colq, Cript, Crkl, Dag1, Dbn1, Dlg4, Dnaja3, Dvl1, Ephb2, Etv5, Frrs1l, Fzd9, Gdnf, Git1, Glrb, Gphn, Gria2, Grip2, Htr1a,
Iqsec2, Lama1, Lamb1, Lamc1, Lhfpl4, Lrp4, Lrrc4, Lrrtm4, Magi2, Mesd, Musk, Nlgn1, Nlgn2, Nlgn3, Nrxn1, Nrxn2, Nsf, Pick1, Ppfia1, Ptn, Rapsn, Reln, Rer1, Shank3, Shisa6,
Shisa7, Slc30a1, Slc7a11, Snx27, Sorbs1, Sorbs2, Ssh1, Zdhhc12, Zdhhc2, Zmynd8
